Organism: Homo sapiens
Source: Gene Ontology annotations
Aspect: molecular function
Evidence codes: IBA biological aspect of ancestor; IDA direct assay; IEA electronic annotation; NAS non-traceable author statement; TAS traceable author statement

Genes annotated directly (13):
- NCBP2L (nuclear cap binding protein subunit 2 like): enables, IEA
- LARP1 (La ribonucleoprotein 1, translational regulator): enables, IDA PMID:24532714; IEA
- EIF4E (eukaryotic translation initiation factor 4E): enables, TAS PMID:3469651
- NCBP2 (nuclear cap binding protein subunit 2): enables, NAS PMID:7651522
- NCBP1 (nuclear cap binding protein subunit 1): enables, TAS PMID:8069914; IEA; IBA
- EIF4A1 (eukaryotic translation initiation factor 4A1): enables, TAS PMID:3215517
- MCTS1 (MCTS1 re-initiation and release factor): enables, IDA PMID:16982740
- IFIT5 (interferon induced protein with tetratricopeptide repeats 5): enables, IDA PMID:25092312
- SNUPN (snurportin 1): enables, TAS PMID:9670026; IEA
- EIF4G3 (eukaryotic translation initiation factor 4 gamma 3): enables, TAS PMID:9418880
- NCBP3 (nuclear cap binding subunit 3): enables, IBA; IEA
- EIF4E2 (eukaryotic translation initiation factor 4E family member 2): enables, TAS PMID:9582349
- LARP1B (La ribonucleoprotein 1B): enables, IEA

Further genes annotated to more specific terms (6):
- EIF3D (eukaryotic translation initiation factor 3 subunit D)
- AGO2 (argonaute RISC catalytic component 2)
- EIF4E1B (eukaryotic translation initiation factor 4E family member 1B)
- EIF4E3 (eukaryotic translation initiation factor 4E family member 3)
- GEMIN5 (gem nuclear organelle associated protein 5)
- DCPS (decapping enzyme, scavenger)

GO term: RNA cap binding
Binding to a 7-methylguanosine (m7G) group or derivative located at the 5' end of an RNA molecule.
Identifier: GO:0000339
Parent terms: is a RNA binding
Child terms with annotated genes: RNA 7-methylguanosine cap binding (12); mRNA cap binding (4)
